# Rhinitis, Allergic

Organism: Homo sapiens
Source: Comparative Toxicogenomics Database

Marker or mechanism genes (15):
- CAT (catalase): PMID 29028686
- CLDN3 (claudin 3): PMID 33441633
- CLDN7 (claudin 7): PMID 33441633
- GRIA1 (glutamate ionotropic receptor AMPA type subunit 1): PMID 34624383
- GRIA2 (glutamate ionotropic receptor AMPA type subunit 2): PMID 34624383
- HMOX1 (heme oxygenase 1): PMID 36127783
- HRH1 (histamine receptor H1): PMID 23333628
- IFNG (interferon gamma): PMID 29871060
- IL10 (interleukin 10): PMID 36127783
- IL13 (interleukin 13): OMIM 607154
- IL4 (interleukin 4): PMID 36127783
- MRC1 (mannose receptor C-type 1): PMID 36127783
- OCLN (occludin): PMID 33441633
- OVAAL (ovarian adenocarcinoma amplified long non-coding RNA): PMID 30148989
- PTGS2 (prostaglandin-endoperoxide synthase 2): PMID 16979129

Identifier: MESH:D065631
